MP_ABNORMAL_CHONDROCYTE_PROLIFERATION
Mus musculus, MSigDB 2026.2.Mm, Mammalian Phenotype Ontology

any anomaly in multiplication or reproduction of chondrocytes by cell division, resulting in the expansion of their population

Exact source: MP:0014099

Members (20):
- Shh (sonic hedgehog signaling molecule)
- Col2a1 (collagen, type II, alpha 1)
- Pbx1 (pre B cell leukemia homeobox 1)
- Nudt7 (nudix hydrolase 7)
- Gpc6 (glypican 6)
- Ihh (Indian hedgehog)
- Wdr4 (WD repeat domain 4)
- Fgfr3 (fibroblast growth factor receptor 3)
- Enpp1 (ectonucleotide pyrophosphatase/phosphodiesterase 1)
- Kdm6b (KDM1 lysine (K)-specific demethylase 6B)
- Spin4 (spindlin family, member 4)
- Tns3 (tensin 3)
- Cant1 (calcium activated nucleotidase 1)
- Comp (cartilage oligomeric matrix protein)
- Pthlh (parathyroid hormone-like peptide)
- Sostdc1 (sclerostin domain containing 1)
- Col9a1 (collagen, type IX, alpha 1)
- Hspg2 (perlecan (heparan sulfate proteoglycan 2))
- Scube2 (signal peptide, CUB domain, EGF-like 2)
- Matn3 (matrilin 3)
